# NONHSAG004686

Organism: Homo sapiens
Source: miEAA, NPInter mature

microRNAs (4):
hsa-miR-135b-5p, hsa-miR-138-2-3p, hsa-miR-330-3p, hsa-miR-760
